Organism: Drosophila melanogaster
Source: Gene Ontology annotations
Aspect: biological process
Evidence codes: IMP mutant phenotype

Genes annotated directly (5):
- crb (crumbs): involved in, IMP PMID:19717208; IMP PMID:22608020
- Ire1 (Inositol-requiring enzyme-1): involved in, IMP PMID:24183663
- ninaG (ninaG): involved in, IMP PMID:15640158
- oc (ocelliless): involved in, IMP PMID:22113834
- tau (tau): involved in, IMP PMID:24909306

GO term: rhabdomere morphogenesis
The process in which the anatomical structures of a rhabdomere are generated and organized. The rhabdomere is the organelle on the apical surface of a photoreceptor cell that contains the visual pigments.
Identifier: GO:0061541
Parent terms: is a neuron projection morphogenesis; part of photoreceptor cell morphogenesis; part of rhabdomere development
